# ZNF267 (zinc finger protein 267)

Organism: Homo sapiens
Source: ChEA3 tissue library, prostate
Content: genes co-expressed with the factor in samples of this tissue

Co-expressed genes (300):
CD99P1, DCP1A, IDI2, CSNK1G1, KIAA0040, PKD1L3, RP11-236F9.2, RP11-157L3.6, RPL13P6, RP11-632K20.2, ENDOU, REP15, CTD-2547E10.6, CYP2G1P, CLEC20A, RP11-697N18.3, RPL23AP11, MRPL35P3, RP11-55J15.2, RP11-407P15.1, PARP4P3, OR8T1P, RP11-477J21.2, AC004381.8, CTD-2313N18.7,
SMIM2, YTHDF3, SAA2-SAA4, XX-FW81066F1.2, AC007228.8, RP13-33H18.1, LINC00674, ZNF705A, CCDC150P1, ANKRD62P1, RP11-77K12.5, BPIFB9P, PPP1R2P1, AC025263.3, RP11-382B18.5, BMS1P21, AC093063.2, OR5BK1P, RP11-741G21.1, REG3A, GOLGA8M, RP13-210D15.9, RP11-15B24.3, CHST4, ANKFN1,
RP4-614O4.11, RP5-937E21.8, ALPI, CSH1, RP11-885B4.2, DEFB109B, GLUD1P6, RP11-123K3.4, RP11-303G3.6, CLDN34, RP11-605P22.1, C5orf67, LGALS17A, OR5BT1P, RP11-433C9.3, RP11-403I13.4, DEFB131A, SIGLEC22P, RPL23AP51, RP11-212P7.1, PFN1P3, RP11-73B2.6, UBE2Q2P6, RP11-1221G12.2, RP11-192I24.1,
WFIKKN2, RP11-343C2.7, CASP8AP2, TMEM247, RP11-506K19.1, RP11-481L19.3, OR6E1P, RP11-586K12.13, RP11-795F19.5, RP4-809F18.1, CTD-2285G11.1, PTCHD3P1, EEF1DP2, IGKJ2, ZNF57, RP11-727A23.8, AC055876.1, RP1-172N19.1, AC073135.8, CICP6, RP11-403P17.5, BMS1P3, RP11-536C10.20, PGA5, GS1-124K5.8,
SMURF2P1, CSH2, KLF17P2, RP11-342A23.1, MRPS31P4, BBOF1, ACKR5, BMS1P7, LDC1P, RP13-210D15.4, RP13-228J13.10, SPINK7, SIGLEC6, PTP4A1P6, CAPN3, ADGRG3, NFATC3, RP11-215A19.2, RP11-402G3.5, RAB40AL, AP002884.2, CTD-2649C14.1, RBMY2BP, HSFY2, DMBT1,
UBE2Q2P16, RP11-508N22.9, RP11-145E5.5, DEFB109D, AP005242.1, FAM238A, GS1-600G8.4, MIPEPP3, AC005779.2, AL365273.1, RP11-214K3.25, SPTLC1P1, ZNF705EP, RP11-69H7.2, TRGV1, RP11-100G15.10, RP11-404P21.9, GS1-114I9.3, OR7E101P, ANTXRLP1, GS1-259H13.13, RP11-23J9.6, CSPG4P5, GOLGA2P2Y, ULK4P1,
AC090774.2, RP1-37E16.12, ARSLP1, NR2E3, RPSAP41, CCDC196, UBE2Q2P11, CTXN2, RP11-182J1.14, TSSK1B, RP11-193F5.4, IL21, ESRRAP2, OR7E12P, FAM74A3, ADAM20P1, RP11-474N8.9, RP11-369J21.13, ANKRD18CP, GUCY2C, BCRP7, MRPL42P4, IMPA1P1, TBC1D26, CYP4A26P,
FDPSP7, AC016582.2, ULK4P2, PPP1R2P4, CCDC175, ENPP7P7, FUT4, TCAF2P1, CLEC19A, RP11-727A23.1, RP11-756A22.7, RP11-844P9.2, AC023908.1, CR848007.2, RP11-64D22.5, CCDC33, TRGV5, RP11-536C10.12, SPATA20P1, MRAP, GPR65, GPR79P, KRT8P47, TEX21P, TPTE2P5,
ZBTB45P1, RP11-23J9.7, BMS1P2, IGKJ1, TCP10L, PCBP2P1, RP11-505K9.4, CTD-2666L21.1, HMGN2P27, SMAD1, ATXN3L, RP11-113C12.4, OR5E1P, MALRD1, ENPP7P1, ENPP7P3, FAM187B2P, INHCAP, ACOT6, ATE1OSP, RP11-65B7.2, RP11-330M2.4, TSSK2, ABCB1, RP11-141C7.5,
RP11-402G3.3, ZNF512, OR2A1, FAM86KP, PGBD4P3, PIK3R6, RP11-401E9.3, RRN3P2, C3orf85, CLCP1, CHMP4A, RP11-403F21.4, MOSMO, NME2P1, UGT2A3, AC010642.2, RP11-98L5.5, PYY2, PRSS51, RP11-343C2.9, RPL23AP53, SPDYE18, ADGRE1, FAM86FP, SVIL2P,
RP11-1223D19.1, NPM1P23, GOLGA8O, FGF10, FIGNL2, ENPP7P4, OR9K1P, HCG27, MT1H, HDX, SLC6A21P, KIZ, RP11-81A22.5, RP11-98L12.2, IDSP1, DEFB109A, BMS1P12, MOXD2P, RP11-119D9.4, SMG1P2, ZCCHC18, DASS-23B5.1, RP11-100G15.12, RP11-392E22.5, CTD-2104P17.1,
PLGLB2, LA16C-306E5.2, EEF1DP7, LGALS9DP, PPP1R2, CTB-161M19.2, MTTP, SEPTIN7P6, ZNF550, CSPG4P13, AKR1C8, KLRA1P, FAM91A3P, SCAMP1, NRN1L, RP11-340E6.1, CTXND1, NTF3, RP1-172H20.4, BLID, CELF6, MT1A, AC093724.2, CCL27, RPS4XP16
